Disease: arcus senilis
Species: Danio rerio
Database: Alliance of Genome Resources disease annotations
Description: A corneal disease in which there is a deposition of phospholipid and cholesterol in the corneal stroma and anterior sclera.
Identifier: DOID:11342
Synonyms: Arcus Corneae; arcus of cornea; Corneal Arcus
Parent terms: is a corneal degeneration; is a Corneal Opacity
Evidence codes: IEA electronic annotation

Associated genes (1):
- kera (keratocan): implicated via orthology, IEA based on KERA (Hsa)
